Organism: Homo sapiens
Source: GenCC gene-disease validity submissions

Genes (1):
- TWIST1 (twist family bHLH transcription factor 1): moderate (autosomal dominant, ClinGen) PMID:10704861 PMID:10751173; strong (autosomal dominant, Genomics England PanelApp); strong (autosomal dominant, Labcorp Genetics (formerly Invitae)) PMID:11748846 PMID:17343269; strong (autosomal dominant, PanelApp Australia) PMID:9585583 PMID:12116251

Disease: TWIST1-related craniosynostosis
Identifier: MONDO:0007399
